lymphangiogenic
Homo sapiens, Harmonizome dataset GeneRIF Biological Term Annotations

Set type: biological term
Association: gene-biological term associations from literature-supported statements describing functions of genes
Measurement: association by literature curation

Genes (14):
- BMX (BMX non-receptor tyrosine kinase)
- CXCL12 (C-X-C motif chemokine ligand 12)
- CXCL8 (C-X-C motif chemokine ligand 8)
- CXCR4 (C-X-C motif chemokine receptor 4)
- EDN1 (endothelin 1)
- ICAM1 (intercellular adhesion molecule 1)
- MMP2 (matrix metallopeptidase 2)
- MMP9 (matrix metallopeptidase 9)
- PDPN (podoplanin)
- ROBO1 (roundabout guidance receptor 1)
- SLIT2 (slit guidance ligand 2)
- VEGFA (vascular endothelial growth factor A)
- VEGFC (vascular endothelial growth factor C)
- VEGFD (vascular endothelial growth factor D)
